Curated Gene Ontology annotations of one organism
Evidence codes: ISS sequence or structural similarity

cytoplasm (cellular component, GO:0005737)
- trmJ (tRNA (cytidine/uridine-2'-O-)-methyltransferase TrmJ): located in, ISS

periplasmic space (cellular component, GO:0042597)
- gsiB (Glutathione-binding protein GsiB): located in, ISS
- ugpB (sn-glycerol-3-phosphate-binding periplasmic protein UgpB): located in, ISS

plasma membrane (cellular component, GO:0005886)
- ugpE (sn-glycerol-3-phosphate transport system permease protein UgpE): located in, ISS
- lsrA (Autoinducer 2 import ATP-binding protein LsrA): located in, ISS
- eamB (Cysteine/O-acetylserine efflux protein): located in, ISS
- gsiA (Glutathione import ATP-binding protein GsiA): located in, ISS
- gsiD (Glutathione transport system permease protein GsiD): located in, ISS
- ugpA (sn-glycerol-3-phosphate transport system permease protein UgpA): located in, ISS
- gsiC (Glutathione transport system permease protein GsiC): located in, ISS

magnesium ion binding (molecular function, GO:0000287)
- cof (HMP-PP phosphatase): enables, ISS

phosphatase activity (molecular function, GO:0016791)
- cof: enables, ISS

protein homodimerization activity (molecular function, GO:0042803)
- hemF (Oxygen-dependent coproporphyrinogen-III oxidase): enables, ISS

protoporphyrin ferrochelatase activity (molecular function, GO:0004325)
- efeB (Deferrochelatase): enables, ISS

tRNA (cytidine(32)-2'-O-ribose)-methyltransferase activity (molecular function, GO:0106339)
- trmJ: enables, ISS

tRNA (cytidine(32)/uridine(32)-2'-O-ribose)-methyltransferase activity (molecular function, GO:0160206)
- trmJ: enables, ISS

Organism: Shigella flexneri 5 str. 8401
